Organism: Saccharomyces cerevisiae S288C
Source: Gene Ontology annotations
Aspect: molecular function
Evidence codes: IDA direct assay

Genes annotated directly (3):
- RQC2 (Rqc2p): enables, IDA (has input Ala-tRNA(Ala); has input protein polypeptide chain; part of CAT tailing) PMID:26934223; IDA (has input Ala-tRNA(Ala); has input protein polypeptide chain; part of CAT tailing) PMID:27129255; IDA (has input Ala-tRNA(Ala); has input protein polypeptide chain; part of CAT tailing) PMID:28751611; IDA (has input Ala-tRNA(Ala); has input protein polypeptide chain; part of CAT tailing) PMID:31133701
- TEF1 (translation elongation factor EF-1 alpha): enables, IDA PMID:41344549
- TEF2 (translation elongation factor EF-1 alpha): enables, IDA PMID:41344549

GO term: alpha-aminoacyl-tRNA binding
Binding to an alpha-aminoacyl-tRNA.
Identifier: GO:1904678
Parent terms: is a RNA binding
